# Ichthyosis, Lamellar

Organism: Homo sapiens
Source: Comparative Toxicogenomics Database

Marker or mechanism genes (4):
- ABCA12 (ATP binding cassette subfamily A member 12): PMID 16675967
- ALOXE3 (arachidonate epidermal lipoxygenase 3): PMID 21739938
- TGM1 (transglutaminase 1): OMIM 242300
- ALOX12B (arachidonate 12-lipoxygenase, 12R type): PMID 21739938

Identifier: MESH:D017490
